# absent strial intermediate cells

Organism: Mus musculus
Source: Mouse Genome Informatics, Mammalian Phenotype annotations of single-gene genotypes

absence of the melanocytes (i.e. crest-derived intermediate cells) normally located within the intrastrial space; loss of strial intermediate cells is known to lead to loss of the endocochlear potential

Genes whose perturbation gives this phenotype (3):
- Mitf (melanogenesis associated transcription factor): Mitf<mi-bw>/Mitf<mi-bw> PMID:7852195
- Ednrb (endothelin receptor type B): Ednrb<WS4>/Ednrb<WS4> PMID:11773966
- Kit (Kit proto-oncogene receptor tyrosine kinase): Kit<Wads>/Kit<Wads> PMID:15731517; Kit<W-v>/Kit<W-v> PMID:1490901

Identifier: MP:0006010
Synonyms: absent cochlear melanocyte; absent stria vascularis melanocytes; absent strial melanocytes
Parent terms: is a abnormal strial intermediate cell morphology
